abnormal Paneth cell physiology
Mus musculus, Mouse Genome Informatics, Mammalian Phenotype annotations of single-gene genotypes

any functional anomaly of the large secretory cells found at the base of the crypts of Lieberkuhn in the small intestine; Paneth cells contribute to the mucosal defense mechanism through the secretion of granules filled with antimicrobial (poly)peptides such as lysozyme, phospholipase A2, and defensins (called cryptdins in mice); Paneth cells secrete factors that help sustain and modulate the epithelial stem and progenitor cells that cohabitate in the crypts of Lieberkuhn and rejuvenate the small intestinal epithelium; dysfunction of Paneth cell biology contributes to the pathogenesis of chronic inflammatory bowel disease

Identifier: MP:0013487
Synonyms: abnormal Davidoff cell physiology; abnormal Paneth granule cell physiology
Parent terms: is a abnormal small intestinal crypt cell physiology

Genes whose perturbation gives this phenotype (1):
- Glp2r (glucagon-like peptide 2 receptor): Glp2r<tm1Ddr>/Glp2r<tm1Ddr> PMID:22253424
